epilepsy;
Homo sapiens, Harmonizome dataset GAD Gene-Disease Associations

A brain disease that is characterized by the occurrance of at least two unprovoked seizures resulting from a persistent epileptogenic abnormality of the brain that is able to spontaneously generate paroxysmal activity and typically manifested by sudden brief episodes of altered or diminished consciousness, involuntary movements, or convulsions. (Human Disease Ontology, DOID_1826)

Set type: disease
Association: gene-disease associations curated from genetic association studies
Measurement: genetic association by data aggregation from genome-wide association and other genetic association studies

Genes (9):
ABCB1, ABCC2, CYP2C19, CYP2C8, CYP2C9, EPHX1, SCN1A, SCN1B, SCN2A
